# PMC1312313__F8

Organism: Homo sapiens
Source: Harmonizome dataset PFOCR Pathway Figure Associations 2023
Set type: pathway

NO• regulation of the cell cycle (Pathway Figure Optical Character Recognition, )

Genes (9):
- CDC20 (cell division cycle 20)
- CDK4 (cyclin dependent kinase 4)
- CDC25B (cell division cycle 25B)
- E2F1 (E2F transcription factor 1)
- CDK1 (cyclin dependent kinase 1)
- CDH1 (cadherin 1)
- CDC6 (cell division cycle 6)
- CDK6 (cyclin dependent kinase 6)
- CDK2 (cyclin dependent kinase 2)

Study: PMC1312313
Link: https://pfocr.wikipathways.org/figures/PMC1312313__F8.html
